# creatine transmembrane transport

Organism: Mus musculus
Source: Gene Ontology annotations
Aspect: biological process
Evidence codes: IBA biological aspect of ancestor; IEA electronic annotation; ISO sequence orthology; ISS sequence or structural similarity

The directed movement of creatine across a membrane.

Genes annotated directly (4):
- Slc6a13 (solute carrier family 6 (neurotransmitter transporter, GABA), member 13): involved in, ISO; IEA
- Slc6a8 (solute carrier family 6 (neurotransmitter transporter, creatine), member 8): involved in, ISS; ISO
- Slc16a9 (solute carrier family 16 (monocarboxylic acid transporters), member 9): involved in, ISS; ISO; IEA
- Slc16a12 (solute carrier family 16 (monocarboxylic acid transporters), member 12): involved in, ISS; IBA; ISO; IEA

Identifier: GO:0015881
Parent terms: is a monocarboxylic acid transport; is a modified amino acid transport; is a carboxylic acid transmembrane transport
